Organism: Rattus norvegicus
Source: Reactome, Enrichment Map gene sets
Note: members projected from human orthologs

Genes (44):
Psmb2 Psmb6l1 Psma4 Psma1 Chek2 Psmd14 Psmb1 Ubbl1 Psmb5 Ubb Psmc1 Psma5 Ubc Adrm1 Cdc25a Fbxw11 Psmd1 Psmb3 Psmd7 Psmb6 Psma7 Psmc3 Rps27a Psmb7 Chek1
Cul1 Psmd13 Psmc2 Psmd12 Psma2 Psmd3 Psma6 Psmd11 Psmb4 Btrc Psmc4 Rbx1 Psma3 Psmc6 Skp1 Psmd2 Psmd8 Psmc5 Psmd6

Pathway: Ubiquitin-Mediated Degradation of Phosphorylated Cdc25A
Identifier: 10183751
